# negative regulation of hydrolase activity (GO:0051346)

Organism: Danio rerio
Source: FishEnrichr library GO Biological Process GeneRIF Predicted zscore
Set type: genes predicted for the term from their co-expression with genes already linked to it

Genes (84):
abrab, adgra2, and2, boc, cad, cdh2, cdon, cemip2, col12a1b, col18a1a, col2a1b, col4a6, crabp2a, cyp26c1, dag1, disp1, dld, efemp2a, epha4a, ephb4a, fbln1, fbn3, fgfr1a, fgfr2, fgfrl1b,
fras1, frem1b, frem3, fzd7a, gli1, gli2a, gli2b, greb1, hapln1a, hes1, hey1, hmcn2, hoxb1a, hoxd4a, igf2bp1, itga8, jag1b, jag2b, kat6a, kdm6ba, lama1, lamb1a, ldb2a, lrp5, meis1b,
meis3, meox1, mmp15b, mul2, nes, nos1, notch3, pax3a, pax3b, pdgfra, plod1a, prdm1a, prdm5, prpf8, quob, robo4, selenon, smo, smyhc1, snai1b, sox5, sox9a, spred2b, sulf1, tfap2c,
tnnt2c, unc5b, vap, vclb, wnt3a, wnt5b, yap1, zbtb16a, zdhhc16a
